Top 500 up genes for SARS-CoV-2 infection in Mesocricetus auratus hamster lung Day 5 from GSE162208
Homo sapiens, Enrichr library COVID-19 Related Gene Sets 2021

Study: GSE162208
Set type: gene sets from coronavirus studies: infection signatures, host interactors and screen hits
Resource: https://maayanlab.cloud/covid19/

Genes (377):
ABRACL, ACOD1, ADAM8, AICDA, AIF1, AIRE, AOAH, APOBEC1, APOL6, ARG1, ATF3, ATP6V1B2, B2M, B3GALNT1, B3GNT2, B3GNT3, BAK1, BATF, BIRC5, BLVRB, BST2, BZW2, C1QA, C1QB, C1QC,
C3AR1, CARD14, CASP1, CCDC28B, CCL2, CCL3, CCL4, CCL5, CCL7, CCL8, CCNE1, CCR1, CCR2, CCR5, CCRL2, CD163, CD2, CD274, CD300A, CD38, CD3D, CD3E, CD40, CD48, CD53,
CD68, CD69, CD84, CDA, CDCA7, CEPT1, CFAP161, CISD2, CKS2, CLDN4, CLEC12A, CLEC4E, CLEC4F, CLEC5A, CLEC7A, CMPK2, CNP, COA7, COTL1, CRELD2, CREM, CSRNP1, CST7, CSTB, CTLA4,
CTSH, CTSK, CTSS, CTSV, CTSW, CXCL10, CXCL11, CXCR3, CYBA, DAPP1, DDX60, DEK, DHX58, DLGAP5, DOK2, DTX3L, DUSP12, DUSP2, DUSP5, EIF2AK2, EIF2S2, EMC9, EMILIN2, EPSTI1, EVI2A,
F2RL2, FAM241A, FAS, FASLG, FCER1G, FFAR2, FGA, FGL1, FGR, FKBP5, FUT7, GALNT6, GBP2, GBP5, GBP7, GBX2, GDF15, GGT1, GLIPR2, GNG10, GPNMB, GPR171, GPR35, GPR65, GPR84,
GRAP2, GSDMD, GTF2A1, GTF2F2, GZMA, GZMB, GZMK, H2AX, HCST, HELLS, HERC6, HMBS, HMOX1, HP, HSH2D, HTR7, IBSP, IDO1, IFI30, IFIT2, IFITM2, IFNG, IGSF6, IL10, IL10RA,
IL15RA, IL18BP, IL1RN, IL6, IQGAP2, IRF7, IRF8, IRF9, ISG15, ISG20, KCNE3, KCNJ10, KCNN4, KIF15, KIF2C, KLRK1, KRT17, KRT18, LAG3, LAIR1, LAP3, LCK, LCN2, LCP2, LGALS3,
LGALS3BP, LGMN, LMNB1, LPXN, LRP8, LSM5, LST1, MAFB, MAGT1, MCM3, MCM4, MCOLN2, MCTS1, MCUB, METRNL, MITD1, MLKL, MPC2, MRPL3, MS4A4A, MS4A6A, MSR1, MT2A, MTHFD2, MX1,
MX2, NAGPA, NAMPT, NASP, NCF2, NCR1, NEK2, NELFE, NKAIN1, NKG7, NLRP6, NMI, NOP58, NPL, NT5C3A, NTSR1, NUDT5, NUDT9, NUF2, NUP37, NUPR1, OSM, P2RY13, PAICS, PARP9,
PARVG, PCLAF, PCNA, PDCD1, PGC, PGGHG, PHRF1, PHYHD1, PIK3AP1, PIK3IP1, PIN4, PITPNA, PLA2G4A, PLAAT3, PLEK, PLSCR2, PMF1, PRKCQ, PSMA1, PSMA2, PSMA3, PSMA4, PSMA5, PSMB8, PSMB9,
PSMC6, PSMD14, PSME1, PSME2, PSTPIP2, PTAFR, PTPMT1, PTPRC, PTRH2, PTTG1, PYCARD, RAB19, RAB3IL1, RAD51, RAD51AP1, RBM43, RBMX2, RDH10, RFC3, RGCC, RGS1, RHBDL2, RHOH, RIGI, RIPK3,
RMI2, RNASE6, RNF114, RNF19B, RNF217, RPA2, RPA3, RPS27L, RRM1, RSAD2, RTCA, SAMSN1, SAT1, SCIMP, SDF2L1, SEC11A, SELENOS, SERPINB1, SFN, SH2D1A, SHCBP1, SIGLEC1, SLA, SLAMF8, SLAMF9,
SLBP, SLC2A6, SLC35F6, SLC37A2, SLC7A5, SMC4, SNRPB2, SNX10, SNX24, SNX8, SOAT1, SOCS1, SOCS3, SOD2, SPAG5, SPATA19, SPHK1, SPP1, SSR4, STARD5, STAT1, STAT4, STK17B, TACC3, TAP1,
TAP2, TBX21, TFEC, TFPI2, THBS1, THEMIS2, TIFA, TIFAB, TIGIT, TIMP1, TK1, TLDC2, TLR1, TLR2, TLR6, TLR7, TM4SF19, TMA16, TMEM106A, TMEM134, TMEM86A, TNFAIP3, TNFAIP8, TNFRSF14, TNFRSF18,
TNFRSF4, TNFSF13B, TOP2A, TOR3A, TREM1, TRIM21, TSLIG1, TTYH2, TXNL4B, TYROBP, UBD, UBE2E1, UBE2F, UBE2L6, UCHL5, UGCG, UHRF1, UNC93B1, UPP1, VAV1, VMP1, VRK1, WDFY2, XCL1, XDH,
ZAP70, ZBP1
